Organism: Homo sapiens
Source: ChEA3, ENCODE ChIP-seq library
Content: genes bound by the factor in one ENCODE ChIP-seq experiment

Putative targets (941):
AARS1, AARS2, ABCA17P, ABCA5, ABHD5, ABRAXAS2, ABTB2, ACAD9, ACBD5, ACKR3, ACSF3, ACSL3, ACTB, ACTR3B, ADAT2, ADPGK, ADPRH, AFF1, AFF3, AFF4, AKR1A1, AKR1B15, ALG10B, ALG5, ALKBH2,
AMDHD2, ANGEL1, ANKRD40, ANKRD44, ANO8, ANO9, ANP32B, AP1G1, AP1M1, AP1S2, AP2A2, AP2S1, AP5M1, APBA3, API5, APOBEC3G, APRT, AQR, ARFRP1, ARHGAP11A, ARHGEF18, ARHGEF5, ARL1, ARL8B, ARPC1A,
ASB3, ASB6, ASPSCR1, ATG14, ATG16L1, ATG4B, ATL3, ATP5MC3, ATP5ME, ATP5MK, ATP6V0A2, ATPAF1, ATR, BBS10, BCAS4, BCL2L1, BCL3, BIRC3, BLOC1S1, BMS1P4, BNIP1, BOD1L1, BOLL, BORCS5, BRD9,
BRWD1, BTG1, BTG2, BUD13, C2CD5, CAGE1, CALM1, CALM2, CAPN1, CAPN7, CAPRIN1, CASTOR2, CASTOR3P, CAVIN3, CBFA2T3, CBLN2, CBX6, CCAR2, CCDC121, CCDC126, CCDC159, CCDC57, CCDC88B, CCDC9, CCM2,
CCNB1, CCT8, CCZ1, CD274, CD2AP, CD63, CD79A, CD79B, CDC42SE2, CDC50A, CDCA7L, CDK11A, CDK11B, CDK12, CDKN2AIP, CENPV, CEP135, CEP162, CEP19, CERS5, CHEK2, CHMP4B, CHRNA6, CHSY1, CIAO3,
CIAPIN1, CIB1, CINP, CLCN6, CLCN7, CLEC2D, CLTC, CMAS, CMTR1, CNST, COA4, COIL, COMMD1, COMMD2, COMMD4, COMMD9, COPS7A, COQ9, CORO1C, COX10, COX16, CPSF1, CR2, CRBN, CRCP,
CSKMT, CSPP1, CTC1, CUL4A, CUX1, CWC25, CXCR3, CYB561D1, CYP4V2, CYTOR, DAP3, DBNL, DCLRE1B, DCP1A, DCP1B, DCTN5, DCTN6, DDX23, DDX3X, DDX51, DEF6, DERA, DHX40, DHX57, DIAPH1,
DLGAP1-AS1, DMAP1, DNAJA1, DNAJC1, DNAJC11, DNAJC30, DNLZ, DNMT3A, DPH1, DPM1, DPY19L4, DRAM2, DRG2, DSTYK, DUS1L, DUS4L, DUSP10, DUSP2, DYNC2I1, E2F8, EAF2, EBLN3P, ECI1, EDC4, EEF1A1,
EFCAB7, EHD1, EIF2B4, EIF3A, EIF3C, EIF3D, EIF3G, EIF3L, EIF4EBP3, EIF5, EIF5B, ELAC1, ELOF1, EMC1, ENTR1, EP400, EP400P1, EPC1, EPHA3, EPSTI1, ERCC4, ERI2, ERMP1, ETFA, ETV5,
EXD2, EXOC2, EXOC5, FA2H, FADD, FADS1, FAF1, FAHD2A, FAM110A, FAM111A, FAM27C, FAM86C2P, FAN1, FASN, FASTKD4, FBXL20, FBXL9P, FBXO42, FBXO46, FBXO6, FCRLA, FDX2, FEM1B, FGF7P6, FGF9,
FIGNL1, FKBP1A, FKBP1A-SDCBP2, FLT3LG, FNTA, FOSL1, FOXRED2, FRA10AC1, FRG1BP, FRS2, FSCN1, FXR1, FYN, GAB1, GADD45B, GADD45GIP1, GALK1, GALNS, GALT, GAPDH, GCN1, GEM, GEMIN7, GFM1, GFUS,
GGACT, GHRL, GLDC, GLOD4, GLRX3, GMFG, GNAL, GNG5, GNPTG, GOLGA1, GOLGA2, GOLGA7, GOLT1A, GPAM, GPHRB, GPR180, GRAP, GRAPL, GRB2, GRN, GTF2H2, GTF2H2B, GTF2H2C, GTF2H2C_2, GTF2IP1,
GTPBP4, GUSBP1, GUSBP2, GYS1, H1-10, H1-10-AS1, H2BC10, H2BC9, H4C13, H4C4, H4C9, H6PD, HADH, HAGH, HEATR3, HEATR5A, HEBP2, HERC2, HERC5, HIC2, HIF1A, HILPDA, HLA-DRB5, HMGXB4, HNRNPA1L2,
HNRNPH1, HPS4, HSD17B7, HSD17B7P2, HSF2BP, HSP90B1, ICAM2, ICMT, ID2, IDH3G, IER2, IFI30, IFT38, IGFLR1, IGHMBP2, IKZF3, IL17C, IL32, ILDR1, ILKAP, INPP5D, INTS5, IPO11, IPO4, IPPK,
IRF1, IRF5, IRF7, ISCA1, ITGAL, ITGB7, ITM2C, ITPR1, ITSN2, JMJD1C, JMJD8, JRK, JUNB, KANSL3, KAT2B, KBTBD4, KCNA2, KCTD18, KCTD2, KCTD7, KDM3B, KHDRBS3, KIAA0825, KIF19, KLF6,
KLHDC4, KLHL28, KLHL6, KPNB1, LACTB, LAMP1, LARS2, LATS2, LBX2, LETM1, LGALS9B, LIMK2, LINC00115, LINC00494, LINC00526, LIPH, LIPT1, LITATS1, LOH12CR2, LONP1, LONP2, LRCH4, LRRC47, LRRC59, LRRK2,
LUC7L3, LY9, LYN, MAGOH, MAP1LC3B, MAP4, MAPK8IP3, MARCHF8, MARCKSL1, MARS1, MAX, MCOLN1, MCPH1, MED18, MED21, MED4, MEF2A, MEF2B, METAP1D, METTL2A, METTL2B, MFSD6L, MGAT2, MIF4GD, MIMS1,
MIR1260B, MIR3180-4, MIR3180-5, MIR3652, MIR3917, MIR4519, MIR4521, MIR4522, MIR4710, MIR663A, MITD1, MKNK2, MKRN2, MNAT1, MNX1-AS1, MOB3A, MOGS, MORN2, MRPL20, MRPL21, MRPL23, MRPL30, MRPL38, MRPL39, MRPL44,
MRPL45, MRPL51, MRPS10, MRPS14, MRPS15, MRPS17, MRPS2, MRPS23, MRPS31, MRTO4, MSMO1, MSTO1, MTDH, MTERF4, MTHFR, MTIF2, MTMR4, MYO18A, MYO1G, MZB1, NARS1, NBEAL2, NBPF15, NCAPG2, NCBP2,
NCOA3, NDUFA12, NDUFA7, NDUFAF1, NDUFS3, NDUFV1, NECAP2, NEIL2, NEK2, NELFB, NFAT5, NFKB1, NFKB2, NFKBIA, NIBAN3, NIPA2, NLE1, NME1, NME1-NME2, NOCT, NOL7, NOLC1, NOM1, NOMO1, NOTCH2,
NOXA1, NPLOC4, NRBP1, NSMCE3, NSUN3, NSUN5, NSUN5P2, NTHL1, NUDT3, NUDT5, NUDT9, NUP107, OAZ1, OFD1, OGDH, OGG1, OGT, OLA1, OMA1, ORMDL3, OSBPL7, OTUD4, OXSR1, P2RY11, PABPC4,
PACC1, PALB2, PAN3-AS1, PARG, PARL, PARP10, PARP4, PARP8, PBK, PC, PCBP1-AS1, PCED1A, PCGF5, PCM1, PDIA3, PDRG1, PEBP1, PEDS1, PEDS1-UBE2V1, PET117, PEX13, PFAS, PGAM1, PHF21A, PHTF2,
PI4K2B, PI4KAP2, PIAS3, PIGG, PIK3R5, PILRB, PIMREG, PKN2, PKN3, PLBD2, PLD4, PLD6, PLEKHM3, PNRC2, POLA2, POLG, POLH, POLI, POLK, POLR2J, POLR2J3, POLR2J4, POLR2K, POLR2L, POLR2M,
POLR3E, POMT1, POP4, PPCS, PPIF, PPIL4, PPM1G, PPM1K, PPP1CC, PPP1R16B, PPP1R3E, PPP2R5B, PPP3CB, PRDM1, PRDX2, PRELID3A, PRELID3B, PRMT2, PRPF18, PSIP1, PSMD3, PSMG3, PSMG3-AS1, PTCRA, PUM1,
PXT1, R3HCC1, RABGGTA, RAC1, RAC2, RAD23B, RAD51C, RAD9B, RALA, RANBP1, RAP1B, RAP2C, RARS1, RB1CC1, RBAK, RBL1, RBM25, RBM34, RBM39, RBM8A, RCC1, REL-DT, REXO4, RFC1, RGPD5,
RGS16, RGS5, RHBDD3, RHOBTB3, RIF1, RMND5B, RNASE6, RNASEH1-DT, RNF11, RNF138, RNF166, RNF216P1, RPL13, RPL23AP53, RPL23AP7, RPL28, RPL30, RPL31, RPL35, RPL37, RPL7A, RPL8, RPLP0, RPLP1, RPPH1,
RPS12, RPS16, RPS2, RPS20, RPS27, RPS4X, RPS6, RPS6KB2, RPS7, RPS8, RPUSD4, RRAGA, RRN3, RRP8, RSAD1, RUFY4, RUMY4, RWDD2A, SAAL1, SAR1B, SAT2, SBNO2, SCIMP, SCRN2, SDAD1,
SDCCAG8, SDHAP3, SDR42E1, SEC11C, SEC62, SELENOT, SEMA6A, SEMA7A, SEPTIN11, SEPTIN7P2, SETX, SF3A3, SFI1, SFT2D2, SHF, SIL1, SIRAL1, SIRT6, SIX5, SKIC8, SLBP, SLC15A4, SLC1A4, SLC1A5, SLC25A12,
SLC25A16, SLC25A25, SLC25A4, SLC25A51, SLC26A6, SLC29A1, SLC2A5, SLC30A6, SLC33A1, SLC37A3, SLC38A10, SLC38A12, SLC44A1, SLC5A3, SLC68A1, SLC71A3P, SLF1, SLTM, SLX1A, SLX1B, SMAP1, SMAP2, SMG1, SMG5, SMPD1,
SNAP29, SNHG11, SNHG3, SNHG6, SNHG7, SNRPA1, SNX17, SP100, SPG21, SPN, SPNS1, SPRYD4, SQLE, SRFBP1, SRRD, SRSF2, SRSF3, STAG3L1, STAG3L2, STAG3L3, STAM, STAU1, STEAP1, STEAP1B, STK24,
STOML2, STX16, STX16-NPEPL1, STX18, SUMF1, SUPT5H, SURF4, SURF6, SVIP, SVOP, SYCE2, SYNRG, SYTL1, TAB1, TACR1, TAF13, TAF1B, TAGLN2, TATDN3, TBC1D15, TBC1D22B, TBCC, TBP, TCEA1, TCP11L1,
TDP2, TDRKH, TECPR2, TEFM, TERF2, TESMIN, TFAM, TFAP4, TFRC, TGDS, TGFB1, THAP1, THRAP3, TIFA, TIMCC, TIMM22, TIMM23, TIMM8B, TLR9, TM2D3, TMBIM4, TMC6, TMCC3, TMEM106C, TMEM120B,
TMEM131L, TMEM134, TMEM167B, TMEM175, TMEM18, TMEM208, TMEM277P, TMEM37, TMEM38A, TMEM39B, TMEM68, TMEM70, TMSB4X, TNFAIP1, TNIK, TOB2, TOMM20L, TOP3B, TPCN1, TPD52L1, TPRKB, TPTE2P1, TRAF6, TRAPPC2, TRAPPC6B,
TRIM41, TRIM52, TRIP4, TRMT1, TRMT44, TRMT6, TRMT61B, TSC22D4, TSEN15, TSLIG3B, TSPAN12, TSPAN4, TSTD1, TTBK2, TTC7A, TTLL7, TTPAL, TUBA4A, TUBGCP3, TUT7, TVP23B, TXLNB, TXNDC9, TXNL1, TXNL4A,
UBA2, UBA6-DT, UBE2F, UBE2F-SCLY, UBE2G2, UBE2J2, UBE2L3, UCHL5, UCKL1, UFL1, UGGT1, UHRF1, UNC93B1, USP1, USP12, USP15, USP18, USP22, USP30, USPL1, UTP23, VAMP1, VAPA, VASP, VDAC3,
VEZF1, VNN2, VPS18, VPS28, VPS29, VPS33A, VPS36, VPS37C, VPS50, VPS72, VWA5A, WASHC2EP, WBP4, WDFY1, WDR24, WDR31, WDR70, WSB1, XPO6, XRRA1, YDJC, YJU2, ZBTB26, ZBTB40, ZC3H12A,
ZC3HC1, ZCCHC4, ZCCHC8, ZDHHC21, ZEB1, ZFAND1, ZFAND5, ZFP1, ZFP62, ZKSCAN5, ZMIZ2, ZMYM5, ZNF107, ZNF121, ZNF124, ZNF136, ZNF148, ZNF174, ZNF23, ZNF26, ZNF271P, ZNF286B, ZNF3, ZNF331, ZNF354A,
ZNF425, ZNF581, ZNF587, ZNF605, ZNF658, ZNF696, ZNF70, ZNF786, ZNF800, ZNF839, ZNF850, ZPR1, ZSCAN12, ZSCAN16, ZSCAN9, ZSWIM6

Experiment (factor, cell type, genome): TCF12 GM12878 HG19
